# phosphatidylethanolamine transfer activity

Organism: Bos taurus
Source: Gene Ontology annotations
Aspect: molecular function
Evidence codes: IDA direct assay; IEA electronic annotation

Removes phosphatidylethanolamine from a membrane or a monolayer lipid particle, transports it through the aqueous phase while protected in a hydrophobic pocket, and brings it to an acceptor membrane or lipid particle.

Genes annotated directly (1):
- MTTP (microsomal triglyceride transfer protein): enables, IDA PMID:15897609; IEA

Identifier: GO:1904121
Synonyms: phosphatidylethanolamine carrier activity
Parent terms: is a phospholipid transfer activity
